severe congenital neutropenia 7
Homo sapiens, Rat Genome Database disease ontology annotations

A severe congenital neutropenia characterized by onset of recurrent infections in infancy or early childhood, peripheral neutropenia but normal granulocyte maturation in the bone marrow that has material basis in homozygous or compound heterozygous mutation in the CSF3R gene on chromosome 1p34.3.

Identifier: DOID:0112129
Synonyms: autosomal recessive severe congenital neutropenia 7; autosomal recessive severe congenital neutropenia due to CSF3R deficiency; SCN7
Parent terms: is a severe congenital neutropenia; is a autosomal recessive disease
Evidence codes: IAGP association of genotype and phenotype

Genes annotated directly (2):
- CSF3R (colony stimulating factor 3 receptor): IAGP from ClinVar; IAGP from OMIM; IAGP from ClinVar PMID:15644419; 7 more
- PIP4K2B (phosphatidylinositol-5-phosphate 4-kinase type 2 beta): IAGP from ClinVar PMID:25741868
